# inositol pyrophosphates biosynthesis

Organism: Homo sapiens
Source: Harmonizome dataset HumanCyc Pathways
Set type: pathway
Association: protein-pathway associations from curated pathways
Measurement: association by literature curation

Genes (7):
IP6K1, IP6K2, IP6K3, IPMK, IPPK, PPIP5K1, PPIP5K2

Link: http://humancyc.org/HUMAN/NEW-IMAGE?type=PATHWAY&object=PWY-6369
